GO term: medium-chain fatty acyl-CoA hydrolase activity
Species: Sus scrofa
Database: Gene Ontology annotations
Description: Catalysis of the reaction: a medium-chain fatty acyl-CoA + H2O = a medium-chain fatty acid + CoA + H+. A medium-chain fatty acid has an aliphatic tail containing 6 to 12 carbons.
Identifier: GO:0052815
Parent terms: is a fatty acyl-CoA hydrolase activity
Aspect: molecular function
Evidence codes: IEA electronic annotation

Genes annotated directly (2):
- BAAT (bile acid-CoA:amino acid N-acyltransferase): enables, IEA
- ACOT8 (acyl-CoA thioesterase 8): enables, IEA
